# PMC7312214 F1

Organism: Homo sapiens
Source: Enrichr library PFOCR Pathways 2023
Set type: genes read from a pathway figure of a published paper
Resource: https://pfocr.wikipathways.org/

Genes (17):
- GLI1 (GLI family zinc finger 1)
- CDK4 (cyclin dependent kinase 4)
- MTOR (mechanistic target of rapamycin kinase)
- CDH1 (cadherin 1)
- BAX (BCL2 associated X, apoptosis regulator)
- TAFAZZIN (tafazzin, phospholipid-lysophospholipid transacylase)
- MMP9 (matrix metallopeptidase 9)
- KLHL27 (kelch like family member 27)
- MAK (male germ cell associated kinase)
- SUFU (SUFU negative regulator of hedgehog signaling)
- SHH (sonic hedgehog signaling molecule)
- BCL2 (BCL2 apoptosis regulator)
- NANOG (Nanog homeobox)
- ERP44 (endoplasmic reticulum protein 44)
- MYC (MYC proto-oncogene, bHLH transcription factor)
- CCN1 (cellular communication network factor 1)
- PTEN (phosphatase and tensin homolog)

Study: PMC7312214
